Organism: Caenorhabditis elegans
Source: WormEnrichr library Coexpression Predicted GO Cellular Component 2018
Set type: genes predicted for the term from their co-expression with genes already linked to it

Genes (139):
mdl-1, klc-2, sup-37, sdpn-1, unc-73, nlg-1, klp-3, rhgf-2, pat-9, sad-1, mca-2, apl-1, exc-5, F53F10.1, eff-1, vha-12, nhr-3, syg-1, cdk-14, twk-18, F11E6.8, egl-30, lgc-27, csnk-1, ttx-1,
myo-3, fos-1, blmp-1, maph-1.1, B0198.3, C29F5.1, anmt-3, zag-1, smp-1, mvk-1, kin-29, zyx-1, F35H10.10, unc-94, F47G4.4, pan-1, mab-31, unc-68, unc-98, dlg-1, dex-1, hif-1, elt-3, K02G10.5, ptp-1,
ceh-22, gid-2, tax-6, bam-2, kin-2, plx-2, zfh-2, jmjd-3.1, tag-343, hlb-1, frm-2, ftt-2, vhp-1, peb-1, jac-1, sup-12, exc-7, mrp-1, hbl-1, tsp-11, unc-96, vab-3, ZC190.4, unc-95, ceh-18,
T15B12.1, rfip-1, cmd-1, ndx-1, alg-1, lin-1, hlh-30, tsp-14, egl-13, sem-4, daf-19, atf-2, lim-9, unc-82, acr-8, ldb-1, unc-15, unc-1, ceh-48, gar-3, alp-1, rig-3, egl-44, vab-19, saeg-1,
hda-4, nhx-5, syd-9, lgc-39, unc-49, egl-15, wrk-1, rig-6, sdha-1, asd-2, asb-2, pmk-3, trak-1, elp-1, madf-5, nsy-4, Y43E12A.2, dyf-7, dyc-1, dre-1, his-71, pat-4, ctbp-1, twk-31, deb-1,
atf-4, kin-20, dnj-24, act-4, cpn-3, D2092.4, unc-97, F44A2.5, jkk-1, unc-115, somi-1, kgb-1, F54D1.6, ceh-34

Gene set: actin cytoskeleton (GO:0015629)
